Organism: Mus musculus
Source: Alliance of Genome Resources disease annotations
Evidence codes: IEA electronic annotation; TAS traceable author statement

Associated genes (17):
- Pon1 (paraoxonase 1): implicated via orthology, IEA based on PON1 (Hsa)
- Ak3 (adenylate kinase 3): marker via orthology, IEA based on AK3 (Hsa)
- Stat3 (signal transducer and activator of transcription 3): marker via orthology, IEA based on STAT3 (Hsa)
- Mir155 (microRNA 155): marker via orthology, IEA based on MIR155 (Hsa)
- Mirc30: implicated, TAS (Mirc30<tm1.2Rdf>) PMID:20060366; TAS (Mirc30<em1Hhzg>) PMID:32705746
- Cd79b (CD79B antigen): implicated via orthology, IEA based on CD79B (Hsa)
- Ror1 (receptor tyrosine kinase-like orphan receptor 1): implicated via orthology, IEA based on ROR1 (Hsa)
- Cd40lg (CD40 ligand): marker via orthology, IEA based on CD40LG (Hsa)
- Irf4 (interferon regulatory factor 4): implicated via orthology, IEA based on IRF4 (Hsa)
- Tcl1 (T cell lymphoma breakpoint 1): implicated via orthology, IEA based on TCL1A (Hsa)
- Ptpn22 (protein tyrosine phosphatase, non-receptor type 22 (lymphoid)): implicated via orthology, IEA based on PTPN22 (Hsa) | marker via orthology, IEA based on PTPN22 (Hsa)
- Cd86 (CD86 antigen): implicated via orthology, IEA based on CD86 (Hsa)
- Myc (Myc proto-oncogene, bHLH transcription factor): marker via orthology, IEA based on MYC (Hsa)
- Tnfsf13 (tumor necrosis factor (ligand) superfamily, member 13): implicated via orthology, IEA based on TNFSF13 (Hsa)
- Tsr1 (TSR1 20S rRNA accumulation): implicated via orthology, IEA based on TSR1 (Sce)
- Il5 (interleukin 5): marker via orthology, IEA based on IL5 (Hsa)
- Rps15 (ribosomal protein S15): implicated via orthology, IEA based on RPS15 (Sce)

Further genes annotated to more specific terms (3):
Gpx1, Il1rn, Jak3

Disease: chronic lymphocytic leukemia
A lymphocytic leukemia characterized by over production of B-cells and their accumulation in bone marrow and blood.
Identifier: DOID:1040
Synonyms: B-cell chronic lymphocytic leukaemia; chronic lymphatic leukaemia; chronic lymphatic leukemia; chronic lymphocytic leukaemia; chronic lymphoid leukemia; CLL
Parent terms: is a lymphoma; is a lymphoid leukemia
Child terms with annotated genes: prolymphocytic leukemia (1); hairy cell leukemia (2)
